Gene list: GOCC_POSTSYNAPTIC_GOLGI_APPARATUS
Species: Mus musculus
Database: MSigDB 2026.2.Mm, GO cellular component
Description: postsynaptic Golgi apparatus
Exact source: GO:0150051

Members (10):
- Fam234b (family with sequence similarity 234, member B)
- Glg1 (golgi apparatus protein 1)
- Lman1 (lectin, mannose-binding, 1)
- Lrp1 (low density lipoprotein receptor-related protein 1)
- Mapk10 (mitogen-activated protein kinase 10)
- Myo18a (myosin XVIIIA)
- Tgoln1 (trans-golgi network protein)
- Tm9sf2 (transmembrane 9 superfamily member 2)
- Tppp (tubulin polymerization promoting protein)
- Zdhhc17 (zinc finger, DHHC domain containing 17)
